Structure: lamina monopolar neuron L5
Species: Drosophila melanogaster
Database: Alliance of Genome Resources curated wild-type expression
Description: A lamina monopolar neuron that hardly arborizes at all in the lamina, but forms a branched arborization in medulla layers M1 and M2 and a clump of terminals in M5. In the medulla, it forms strong reciprocal synaptic connections with monopolar lamina monopolar neuron L1 (Takemura et al., 2013). It also receives substantial input from L2 and C2 neurons and has many presynapses connecting to medullary intrinsic neurons Mi1 and Mi4, and to transmedullary neuron Tm3a (Takemura et al., 2013). It is a cholinergic neuron (Davis et al., 2020). There is usually one of these cells per optic column (Nern et al., 2025).
Identifier: FBbt:00003725
Synonyms: L5; monopolar laminar cell L5
Parent terms: is a lamina monopolar neuron; is a adult cholinergic neuron

Genes expressed here (4):
- alpha-Man-Ia (alpha-Mannosidase class I a): (adult stage, in situ reporter) PMID:7729592
- dac (dachshund): (adult stage, immunohistochemistry) PMID:23454478
- bsh (brain-specific homeobox): (adult stage, in situ reporter) PMID:23454478; (pupal stage P7, in situ reporter) PMID:23454478; 6 more
- gcm (glial cells missing): (third instar larval stage, in situ reporter) PMID:15673571; (third instar larval stage, in situ reporter) PMID:16242405
